SB-759335-B
Homo sapiens, Probes & Drugs

Targets (24):
- PRKG1 (protein kinase cGMP-dependent 1): inhibitor; biochemical pActivity 6.87
- PRKCD (protein kinase C delta): inhibitor; biochemical pActivity 5.92
- PKN2 (protein kinase N2): inhibitor; biochemical pActivity 6.92
- RPS6KA5 (ribosomal protein S6 kinase A5): inhibitor; biochemical pActivity 6.85
- AKT2 (AKT serine/threonine kinase 2): biochemical pActivity 5.6
- MELK (maternal embryonic leucine zipper kinase): inhibitor; biochemical pActivity 5.98
- ROCK2 (Rho associated coiled-coil containing protein kinase 2): inhibitor; biochemical pActivity 7.61
- CDC42BPA (CDC42 binding protein kinase alpha): inhibitor; biochemical pActivity 5.97
- PRKCB (protein kinase C beta): inhibitor; biochemical pActivity 5.82
- AKT3 (AKT serine/threonine kinase 3): biochemical pActivity 5.81
- LATS1 (large tumor suppressor kinase 1): inhibitor; biochemical pActivity 5.71
- PRKX (protein kinase cAMP-dependent X-linked catalytic subunit): inhibitor; biochemical pActivity 6.12
- PKN1 (protein kinase N1): inhibitor; biochemical pActivity 6.09
- ROCK1 (Rho associated coiled-coil containing protein kinase 1): inhibitor; biochemical pActivity 7.37; cellular pActivity 7.7
- RPS6KA4 (ribosomal protein S6 kinase A4): inhibitor; biochemical pActivity 6.14
- PRKCI (protein kinase C iota): inhibitor; biochemical pActivity 5.69
- PIM1 (Pim-1 proto-oncogene, serine/threonine kinase): inhibitor; biochemical pActivity 6.3
- RPS6KB1 (ribosomal protein S6 kinase B1): inhibitor; biochemical pActivity 6.94
- PRKCA (protein kinase C alpha): inhibitor; biochemical pActivity 5.72
- CDC42BPG (CDC42 binding protein kinase gamma): inhibitor; biochemical pActivity 5.69
- CDC42BPB (CDC42 binding protein kinase beta): inhibitor; biochemical pActivity 5.78
- CDC7 (cell division cycle 7): inhibitor; biochemical pActivity 5.68
- BUB1 (BUB1 mitotic checkpoint serine/threonine kinase): inhibitor; biochemical pActivity 6.26
- AKT1 (AKT serine/threonine kinase 1): biochemical pActivity 6.3
